negative regulation of establishment of protein localization to telomere
Macaca mulatta, Gene Ontology annotations

Any process that stops, prevents or reduces the frequency, rate or extent of establishment of protein localization to telomere.

Identifier: GO:1904850
Synonyms: down regulation of establishment of protein localisation to telomere; down regulation of establishment of protein localization to chromosome, telomeric region; down regulation of establishment of protein localization to telomere; down-regulation of establishment of protein localisation to telomere; down-regulation of establishment of protein localization to chromosome, telomeric region; down-regulation of establishment of protein localization to telomere
Parent terms: is a regulation of establishment of protein localization to telomere; is a negative regulation of establishment of protein localization
Regulates: negatively regulates establishment of protein localization to telomere
Aspect: biological process
Evidence codes: IEA electronic annotation

Genes annotated directly (1):
- TERF1 (telomeric repeat binding factor 1): involved in, IEA
